Geobacillus sp. Y412MC61: curated Gene Ontology annotations
Source: UniProt-GOA
Evidence codes: ISS sequence or structural similarity

beta-galactosidase activity (molecular function, GO:0004565)
- bgaB (Beta-galactosidase BgaB): enables, ISS
